# positive regulation of plasma membrane repair

Organism: Rattus norvegicus
Source: Gene Ontology annotations
Aspect: biological process
Evidence codes: ISO sequence orthology

Any process that activates or increases the frequency, rate or extent of plasma membrane repair.

Genes annotated directly (1):
- Casp7 (caspase 7): acts upstream of, ISO

Identifier: GO:1905686
Synonyms: up regulation of plasma membrane repair; up-regulation of plasma membrane repair; upregulation of plasma membrane repair
Parent terms: is a positive regulation of cellular component organization; is a regulation of plasma membrane repair
Regulates: positively regulates plasma membrane repair
